Organism: Homo sapiens
Source: Harmonizome dataset TargetScan Predicted Conserved microRNA Targets
Set type: microRNA
Association: target gene-microRNA associations predicted using conserved miRNA seed sequences
Measurement: association by computational motif search

Genes (376):
GRIA4, PIP5K1A, SLC23A3, LIMK2, DMWD, RASSF4, TAFA3, FGF19, ACTG1, UBL4A, BMP2, KAT7, KIF24, BCL7B, MPL, ATXN2L, GAPDH, CCND2, ST3GAL1, SAMD10, MSX1, EIF4A2, ZFAT, TET3, TMEM127,
TPM4, ZNF831, FHDC1, TMEM64, ZCCHC3, SCARA5, TEAD3, GIGYF1, H2AJ, PRR23C, UGT3A1, CD83, SLC25A29, PAX5, TLN1, MPZ, ANKFY1, MAP1A, DLG2, RFFL, TCAP, SEPTIN5, RXRB, IL17REL, NAIF1,
EBF4, CXCR3, BAZ2A, KDM2A, HIF1AN, DPYSL5, FAM131B, AIF1L, PDE1B, LRRC10, GPRC5B, IRAK2, AGBL4, ARHGAP33, TOMM40, UBTD1, CISH, CDK2AP2, NCALD, CALR, TMUB2, STAC2, ACAP3, C10orf62, MAP3K14,
ERF, ADCY6, PPP2R1A, CDK16, SBF1, SLC1A2, FGD3, KRI1, DBNDD1, NNAT, VAMP4, TRIM44, GIT1, TMEM255A, HOXC6, KCNJ5, SH3KBP1, ILK, CYB561, PPP5C, PFKM, GYPE, RNF185, MAPRE3, TSTD2,
ADAMTS10, ALX4, LYPD3, UBR5, WNK1, NCDN, SNX1, PPFIA4, SP1, LPIN3, USP37, DCAF16, LDLRAP1, KRTAP4-4, ASAP3, KLF12, POLR2F, PPARD, BCL9L, PPP1R10, NF2, POLR2J3, HUWE1, USF2, CACNB1,
PTMS, SMG7, CREB1, PHLDB1, ZNF319, SHISA8, FBXO46, FOXO3, HMG20A, KCNJ6, EHD2, IQSEC2, ATF7, MFAP2, POMT2, ACRBP, FLNC, NR5A1, AGAP1, CABLES2, KCNQ4, CACNA2D2, STX1B, NAPA, VPS37D,
STXBP5L, ZBTB7B, SMARCC2, NFIX, SIDT2, PEG3, LIN7A, LARGE2, PMM1, KCNK3, MAZ, UPK2, PDGFRB, URM1, PEDS1, PPP1R37, N4BP2L2, LEF1, INPP5D, CELF3, SYN1, VSIG8, NAP1L5, TPCN1, MNT,
ERN1, RHO, CPLX2, MAFF, EIF4G1, FRS2, CTNNBIP1, TMCC1, NBEA, HNRNPA2B1, ZNF516, PTP4A1, MTURN, ASIC1, RPH3AL, KLC2, USB1, CACNB3, PPP1R9B, KIF3C, TIMM17B, ZNF618, CDR2L, FAM53C, CDK19,
USP2, STMN3, ESPN, CYRIA, GABRD, HIP1, BLCAP, STAT3, CADM3, LIMD2, IRGQ, CACNA1B, AK1, ATXN1L, AARS1, GRK2, TTC9, CNNM3, FRMD5, TCF7, LRRC20, GPR153, CLDN19, SLC39A13, SHB,
DMTN, SYT2, FAM219A, KMT2D, FBXL16, WHRN, GPAT4, RNFT2, CNIH2, METTL8, CHRNA2, PBX1, LARP1, FAM117B, ITGA5, CRTC1, ST3GAL2, PITPNA, TOMM34, NOL6, ZNF512B, TNS2, FBXO41, MSI1, DHX57,
BBC3, PRKCA, ILRUN, LCNL1, HECTD3, PRCD, DGKG, NAA60, PPP1R16B, SOX10, RAP2B, NCOR2, CCDC97, CALM3, CC2D1B, P2RY2, EFNB3, MPRIP, NSFL1C, TAL1, HPCAL4, IPO5, FRAT1, SRCIN1, SLC2A6,
PTPRT, ARHGEF4, RASGRF1, MED1, ADIPOQ, ATOH8, ATG9A, WWP2, KIFC2, WIZ, WDR82, SLC2A1, KCNK15, MXD1, SP7, ADGRL1, MAP3K10, NMNAT2, DND1, CTIF, PLXDC1, CLCF1, AAK1, PEA15, LOC100130705,
ZNF76, AGO1, PKP1, ACVRL1, TTBK1, LMLN, IGFBP5, LRCH4, CCNP, RUNX3, ST3GAL3, SLC24A2, GDI1, VPS26B, VAMP2, RNF44, ASIC4, SLC38A1, WIPF2, STIP1, CAMKV, FOSB, STMN4, SCRT2, SYVN1,
LPP, JPH2, GABRB2, SLC26A9, JDP2, CASKIN1, TANC2, TBC1D13, LMX1B, NUP50, USP47, GATAD2B, ANKS6, MED29, SPRY4, PITPNM2, NALF2, POU2F1, DGKE, FMN1, IGSF9B, EEIG1, PCDH11X, PCDH11Y, SHISAL1,
SPNS2, ZNF81, SENP5, IGF2BP1, ONECUT2, BCL11B, ZDHHC9, SNPH, VANGL1, FAM53B, RASL10B, SDK2, CNOT6L, NAA40, DCP2, ANKRD52, CLMN, WASF2, SHE, SHISA7, FBXO33, SYNGR1, SRRM4, NSL1, ZC3H7B,
ZNF609

Gene list: hsa-miR-4731-5p
Link: http://www.targetscan.org/cgi-bin/targetscan/vert_70/targetscan.cgi?mirg=hsa-miR-4731-5p
